microRNA set: developmental growth (GO:0048589)
Species: Arabidopsis thaliana
Database: miEAA, GO Annotations indirect mature

microRNAs (3):
- ath-miR160a-5p
- ath-miR160b
- ath-miR160c-5p
